# positive regulation of presynaptic membrane organization

Organism: Homo sapiens
Source: Gene Ontology annotations
Aspect: biological process
Evidence codes: IDA direct assay; IEA electronic annotation; ISS sequence or structural similarity

Any process that activates or increases the frequency, rate or extent of presynaptic membrane organization.

Genes annotated directly (2):
- APOE (apolipoprotein E): involved in, IDA PMID:24259049
- LRP4 (LDL receptor related protein 4): involved in, ISS; IEA

Identifier: GO:1901631
Synonyms: positive regulation of pre-synaptic membrane organization; positive regulation of presynaptic membrane organisation; up regulation of presynaptic membrane organisation; up regulation of presynaptic membrane organization; up-regulation of presynaptic membrane organisation; up-regulation of presynaptic membrane organization
Parent terms: is a positive regulation of cellular component organization; is a regulation of presynaptic membrane organization
Regulates: positively regulates presynaptic membrane organization
